# terminal bouton (GO:0043195)

Organism: Mus musculus
Source: miEAA, GO Annotations indirect mature

microRNAs (124):
mmu-let-7b-5p, mmu-let-7d-5p, mmu-miR-100-5p, mmu-miR-1195, mmu-miR-1199-5p, mmu-miR-124-3p, mmu-miR-124-5p, mmu-miR-125a-5p, mmu-miR-125b-1-3p, mmu-miR-129-5p, mmu-miR-1298-5p, mmu-miR-136-5p, mmu-miR-141-3p, mmu-miR-148a-3p, mmu-miR-148b-3p, mmu-miR-149-5p, mmu-miR-152-3p, mmu-miR-15a-5p, mmu-miR-17-5p, mmu-miR-181a-5p, mmu-miR-1894-5p, mmu-miR-1896, mmu-miR-1903, mmu-miR-190a-5p, mmu-miR-1960,
mmu-miR-1971, mmu-miR-1981-5p, mmu-miR-19b-3p, mmu-miR-1a-3p, mmu-miR-200a-3p, mmu-miR-204-5p, mmu-miR-205-5p, mmu-miR-206-3p, mmu-miR-207, mmu-miR-216a-5p, mmu-miR-216b-5p, mmu-miR-21a-3p, mmu-miR-21a-5p, mmu-miR-223-3p, mmu-miR-24-3p, mmu-miR-26a-5p, mmu-miR-297a-5p, mmu-miR-301b-3p, mmu-miR-3061-3p, mmu-miR-3082-3p, mmu-miR-3087-3p, mmu-miR-3089-5p, mmu-miR-3090-3p, mmu-miR-3092-3p, mmu-miR-3098-5p,
mmu-miR-30a-5p, mmu-miR-30d-5p, mmu-miR-30e-5p, mmu-miR-3102-3p, mmu-miR-3110-5p, mmu-miR-320-3p, mmu-miR-324-3p, mmu-miR-329-3p, mmu-miR-335-3p, mmu-miR-339-5p, mmu-miR-340-5p, mmu-miR-343, mmu-miR-344d-3p, mmu-miR-344e-3p, mmu-miR-3471, mmu-miR-3473c, mmu-miR-34b-5p, mmu-miR-362-3p, mmu-miR-362-5p, mmu-miR-369-3p, mmu-miR-374b-5p, mmu-miR-381-3p, mmu-miR-3969, mmu-miR-410-3p, mmu-miR-425-5p,
mmu-miR-451a, mmu-miR-452-5p, mmu-miR-466d-5p, mmu-miR-466f-3p, mmu-miR-466i-3p, mmu-miR-466i-5p, mmu-miR-466k, mmu-miR-466l-5p, mmu-miR-466m-3p, mmu-miR-466n-3p, mmu-miR-466n-5p, mmu-miR-466o-3p, mmu-miR-466q, mmu-miR-467f, mmu-miR-471-3p, mmu-miR-488-3p, mmu-miR-495-3p, mmu-miR-500-3p, mmu-miR-501-3p, mmu-miR-503-5p, mmu-miR-509-5p, mmu-miR-5101, mmu-miR-5104, mmu-miR-5125, mmu-miR-5135,
mmu-miR-541-5p, mmu-miR-543-3p, mmu-miR-574-5p, mmu-miR-582-5p, mmu-miR-590-5p, mmu-miR-592-5p, mmu-miR-664-3p, mmu-miR-669m-3p, mmu-miR-669n, mmu-miR-676-3p, mmu-miR-677-5p, mmu-miR-696, mmu-miR-712-5p, mmu-miR-743a-3p, mmu-miR-743b-3p, mmu-miR-758-3p, mmu-miR-760-5p, mmu-miR-7a-1-3p, mmu-miR-7a-2-3p, mmu-miR-7b-5p, mmu-miR-878-3p, mmu-miR-9-5p, mmu-miR-99a-5p, mmu-miR-99b-5p
